# Crtc1 (CREB regulated transcription coactivator 1)

Organism: Mus musculus
Source: TFLink, small- and large-scale evidence

Targets (1):
- Creb1 (cAMP responsive element binding protein 1)
